Set: 17284527-TableS2
Species: Homo sapiens
Database: Harmonizome dataset GeneSigDB Published Gene Signatures
Study: PMID:17284527
Link: http://genesigdb.org/genesigdb/signaturedetail.jsp?signatureId=17284527-TableS2
Set type: PubMedID
Association: gene-PubMedID associations by PubMedID of publication reporting gene signature
Measurement: association by data aggregation

Genes (662):
ABCB9, ABI3BP, ABTB2, ACADVL, ACHE, ACTR1A, ACVRL1, ADAM19, ADAMTS9, ADAR, ADGRA2, ADGRE1, ADGRG2, ADNP2, ADRA2A, AHNAK, ALDH7A1, ALG5, ALPK2, AMOTL1, ANAPC15, ANGPT2, ANKIB1, ANKRD11, ANKRD36B,
ANP32A, ANTXR1, AP2B1, APLNR, ARF4, ARHGAP23, ARHGAP35, ARHGAP42, ARHGAP5, ARHGEF10, ARID3A, ARID4B, ARMC10, ARMC8, ARRDC4, ASB13, ASPG, ATG12, ATP2A3, ATRX, B3GNT9, B9D1, BACE2, BAG5, BAZ1A,
BBS4, BBX, BCAP29, BCL2L13, BIK, BMP6, BPHL, BPTF, BRAP, BRD10, C1QTNF1, C1R, C2orf68, C2orf69, C3, C6orf62, CA8, CALCOCO2, CALHM2, CALU, CCAR1, CCDC3, CCDC91, CCL19, CCL20,
CCL22, CCL24, CCL26, CCN4, CCP110, CCR7, CD151, CD200, CD40LG, CD47, CD82, CDC42EP1, CDH11, CDH3, CDK13, CDK14, CEP350, CERS6, CHGB, CHMP5, CHN1, CHPF, CHST1, CHST3, CIBAR1,
CIMAP1B, CITED4, CKAP4, CLEC4G, CLIC6, CLIP3, CLSTN3, CLU, CMC4, CMPK2, CNKSR1, CNOT2, CNRIP1, COG1, COL15A1, COL23A1, COL27A1, COL4A4, COL6A1, COL6A2, CORO1B, COX7A1, CPD, CPNE5, CPT1A,
CR2, CRABP2, CREB3L2, CREBRF, CRELD2, CRIP2, CRKL, CS, CSRP2, CSTA, CTSH, CXCL13, CXCL14, CXXC5, CYGB, CYP27B1, CYP2U1, DAAM1, DBNDD2, DCAF17, DCAF7, DCBLD2, DDX59, DDX60, DDX60L,
DEF8, DEK, DENND11, DENND4A, DERL1, DERL3, DHDDS, DHX36, DIAPH2, DIPK2B, DLL4, DNAJB11, DNASE1L3, DNM1, DPCD, DPYSL3, DUS4L, DXO, DYNLT3, DZIP1, EAF2, ECI2, EDEM1, EFEMP2, EFNB2,
EGFLAM, EHD1, EIF2AK2, ELF2, EMCN, ENG, EPAS1, EPG5, EPHA2, ERICH1, ERLEC1, EXOC2, EXOC3L4, FADS3, FAM114A1, FAM151A, FAM169A, FAM171A1, FAM220A, FBXL7, FBXW9, FCAMR, FDCSP, FERMT2, FGF11,
FILIP1L, FJX1, FKBP10, FKBP11, FKBP14, FKBP1A, FKBP2, FLVCR1, FMR1, FNBP1, FNDC1, FOXF1, FSCN1, FZD3, GALNT11, GALNT12, GART, GAS1, GAS6, GATAD1, GFPT2, GGPS1, GJA1, GJA4, GLIS2,
GMPPB, GNA11, GNA14, GNAL, GP1BA, GPBP1L1, GPR4, GPR42, GPR65, GPX7, GSTM5, GUF1, HDLBP, HEATR6, HEG1, HELQ, HERC5, HERC6, HEXIM1, HIC1, HK2, HMGN4, HOMER2, HOXA7, HPS3,
HS3ST1, HSPB8, HSPBAP1, HTRA1, HYCC2, HYOU1, ID2, IFI44, IFI44L, IFIT2, IFIT3, IGDCC4, IGF1R, IGFL2, IGHG1, IGHGP, IGHM, IGHV3-72, IGKV1D-8, IGKV4-1, IGLC2, IGLJ3, IGLV3-25, IGLV7-43, IGLV9-49,
IGSF3, IL4, INAVA, INF2, INO80D, INPP5A, IP6K1, IQGAP1, IQGAP3, IRF2BPL, ISG15, ITGA5, ITGAX, ITIH3, ITIH5, ITM2C, JMJD1C, KCNJ8, KCNK6, KCNN3, KCTD11, KCTD18, KDELR1, KDELR2, KDELR3,
KICS2, KIF25, KIF7, KLHL20, KLHL8, KMT2C, KMT2E, KRCC1, L1CAM, L3MBTL2, LAD1, LAMB2, LAMC2, LAMP3, LAMP5, LGI2, LHFPL6, LIF, LIMA1, LIPT1, LMF1, LMLN, LONP2, LOXL1, LOXL2,
LPAR1, LRRC59, LRRK1, LUC7L3, LXN, LYPD3, LYSET, MAGED1, MAL, MAML2, MANF, MAP1LC3A, MAPK1, MARCKSL1, MBOAT7, MCC, MED1, MED13, METTL14, MGA, MGAT1, MGAT3, MICALL2, MMD, MME,
MMP1, MMP12, MOV10, MOXD1, MPHOSPH8, MRPS30, MRPS31, MTARC2, MVB12B, MYADM, MYDGF, MYL9, MYLIP, MYO1B, MYO1C, MYO9A, NDN, NEK6, NEMF, NEURL1B, NFASC, NFATC1, NFKBID, NGRN, NIBAN1,
NIPBL, NOM1, NPHS1, NRIP2, NSMAF, NT5DC4, NUFIP2, OAF, OARD1, OBSL1, OCA2, OLFM1, OSMR, PAPLN, PAPSS2, PARM1, PARVA, PCDH17, PCDHAC2, PCDHGC5, PCED1B, PCM1, PCNX1, PCOLCE, PDCD1,
PDIA5, PDLIM1, PDLIM4, PDPN, PDXK, PEA15, PFN1, PGAP6, PGF, PGM3, PHF14, PHF20L1, PHF3, PIGM, PIGY, PIK3R1, PIM2, PLA2G5, PLSCR3, PMEPA1, PNOC, PNPLA4, POGK, POGLUT1, POLI,
POLR3GL, POLR3H, POPDC2, POU2AF1, POU2F1, POU2F2, PPFIBP2, PPIG, PPP1R12A, PPP2R5B, PPP2R5E, PRDX2, PREB, PRODH, PRR13, PRR5, PRRC2C, PRRX1, PRRX2, PRTFDC1, PTCD2, PTGES, PTGR1, PTGR3, PTP4A2,
PTP4A3, PTPRF, PUM2, PXDN, QPCT, RAB11FIP1, RAB13, RAB30, RAB33B, RAB3A, RABL6, RAI14, RAI2, RAMP1, RAMP3, RANBP6, RAP2C, RARB, RARRES2, RASA3, RBBP5, RBBP6, RBM12B, RBM25, RBP5,
RBPMS, RCN1, RELB, REM1, REXO2, RFESD, RGCC, RGMA, RHOXF1, RIN3, RIPOR1, RNF114, RNF135, RNF150, ROBO1, RPS6KA5, RRBP1, RSAD2, RSBN1, RSPO3, S100A13, S1PR3, SAMD9, SAMD9L, SAR1A,
SCARA3, SCARB1, SDC1, SEC11C, SEC13, SEC14L1, SEC24A, SEC61A1, SEC61B, SEL1L3, SELP, SEPHS1, SERPINB1, SERPINF1, SERPINH1, SGMS1, SH2B2, SHC1, SIPA1, SIPA1L3, SIRAL1, SIX5, SLAIN1, SLC17A9, SLC18B1,
SLC1A2, SLC25A36, SLC25A37, SLC25A43, SLC33A1, SLC35C1, SLC43A1, SLC7A5, SLCO2A1, SLF2, SLFN12, SMARCB1, SMOX, SNN, SNX33, SNX5, SOX8, SP100, SP110, SP4, SPATS2, SPCS2, SPCS3, SPHK1, SPIB,
SPIN4, SPINT2, SPSB1, SPTLC2, SRGAP2, SSPN, SSR3, ST3GAL1, STAR, STRA6, STX17, SUOX, SVIP, SYDE1, SYVN1, TAF1, TASOR, TBC1D27P, TCAF1, TCF25, TCF3, TCF4, TEAD2, TEAD4, TENM4,
TENT2, TENT4B, TENT5C, TGFB1I1, TGFB3, THBD, THOC2, THUMPD1, THY1, TIGD1, TIMMDC1, TIMP1, TLCD1, TLCD3A, TM7SF3, TMCO6, TMED9, TMEM106B, TMEM119, TMEM150C, TMEM163, TMEM184B, TMEM209, TMEM214, TMEM260,
TMEM39A, TMEM45A, TMSB15A, TNFRSF17, TNRC6B, TNS2, TPM4, TPR, TRAF3IP2, TRAM2, TRERF1, TRIM25, TRIM38, TRIM47, TRIM52, TRIM8, TRIP10, TRMT13, TRMT1L, TSHZ1, TSPAN11, TTC3, TTC9, TUBA4A, TUBB6,
TXNDC15, TXNDC5, UBA5, UBE2G1, UBE2J1, UHMK1, USP8, VANGL2, VAV2, VCAM1, VEGFA, VEZF1, VPS13B, VPS50, VWA1, WNT5B, WRNIP1, WSB1, WWC1, XBP1, XKR4, ZFP90, ZFPM2, ZHX2, ZNF101,
ZNF12, ZNF148, ZNF277, ZNF397, ZNF420, ZNF467, ZNF469, ZNF562, ZNF580, ZNF706, ZNF766, ZSCAN29
